microRNA set: NONMMUG019068
Species: Mus musculus
Database: miEAA, NPInter mature

microRNAs (12):
mmu-miR-106a-5p, mmu-miR-106b-5p, mmu-miR-141-3p, mmu-miR-17-5p, mmu-miR-200a-3p, mmu-miR-20a-5p, mmu-miR-20b-5p, mmu-miR-320-3p, mmu-miR-409-3p, mmu-miR-488-3p, mmu-miR-6383, mmu-miR-93-5p
